hydroxylysine kinase activity
Canis lupus familiaris, Gene Ontology annotations

Catalysis of the reaction: erythro-5-hydroxy-L-lysine + GTP = 5-phosphonooxy-L-lysine + GDP + 2 H+.

Identifier: GO:0047992
Parent terms: is a phosphotransferase activity, alcohol group as acceptor; is a amino acid kinase activity
Aspect: molecular function
Evidence codes: IEA electronic annotation

Genes annotated directly (1):
- HYKK (hydroxylysine kinase): enables, IEA
